# photoreceptor cell morphogenesis (GO:0008594)

Organism: Homo sapiens
Source: miEAA, GO Annotations indirect mature

microRNAs (108):
hsa-miR-106a-5p, hsa-miR-106b-5p, hsa-miR-1206, hsa-miR-1234-3p, hsa-miR-1255a, hsa-miR-1255b-5p, hsa-miR-125a-3p, hsa-miR-145-3p, hsa-miR-150-5p, hsa-miR-155-3p, hsa-miR-17-5p, hsa-miR-186-3p, hsa-miR-18a-3p, hsa-miR-1913, hsa-miR-20a-5p, hsa-miR-20b-5p, hsa-miR-216b-5p, hsa-miR-302a-3p, hsa-miR-302b-3p, hsa-miR-302c-3p, hsa-miR-302d-3p, hsa-miR-302e, hsa-miR-3117-5p, hsa-miR-3124-3p, hsa-miR-3127-3p,
hsa-miR-3149, hsa-miR-3159, hsa-miR-3160-5p, hsa-miR-3190-3p, hsa-miR-324-3p, hsa-miR-329-3p, hsa-miR-340-5p, hsa-miR-3613-3p, hsa-miR-362-3p, hsa-miR-3685, hsa-miR-371a-5p, hsa-miR-371b-5p, hsa-miR-372-3p, hsa-miR-372-5p, hsa-miR-373-3p, hsa-miR-373-5p, hsa-miR-374a-3p, hsa-miR-382-3p, hsa-miR-384, hsa-miR-3934-5p, hsa-miR-3941, hsa-miR-3978, hsa-miR-411-5p, hsa-miR-4252, hsa-miR-4282,
hsa-miR-4289, hsa-miR-4302, hsa-miR-449b-3p, hsa-miR-4666b, hsa-miR-4691-3p, hsa-miR-4694-5p, hsa-miR-4707-3p, hsa-miR-4731-5p, hsa-miR-4735-5p, hsa-miR-4752, hsa-miR-4775, hsa-miR-4793-3p, hsa-miR-503-3p, hsa-miR-508-5p, hsa-miR-5089-5p, hsa-miR-512-3p, hsa-miR-5186, hsa-miR-519d-3p, hsa-miR-520a-3p, hsa-miR-520b-3p, hsa-miR-520c-3p, hsa-miR-520d-3p, hsa-miR-520e-3p, hsa-miR-520g-3p, hsa-miR-520h,
hsa-miR-526b-3p, hsa-miR-541-5p, hsa-miR-551b-5p, hsa-miR-5589-5p, hsa-miR-5691, hsa-miR-590-3p, hsa-miR-603, hsa-miR-6077, hsa-miR-616-5p, hsa-miR-619-5p, hsa-miR-644a, hsa-miR-6506-5p, hsa-miR-6516-3p, hsa-miR-670-3p, hsa-miR-6717-5p, hsa-miR-6756-3p, hsa-miR-6778-3p, hsa-miR-6805-3p, hsa-miR-6832-5p, hsa-miR-6833-5p, hsa-miR-6861-5p, hsa-miR-6885-3p, hsa-miR-7-5p, hsa-miR-7107-5p, hsa-miR-7156-3p,
hsa-miR-759, hsa-miR-764, hsa-miR-7703, hsa-miR-8053, hsa-miR-8084, hsa-miR-8485, hsa-miR-885-5p, hsa-miR-93-5p
